Organism: Mus musculus
Source: Alliance of Genome Resources curated wild-type expression
Aspect: anatomical structure

Genes expressed here (12):
- Enah (ENAH actin regulator): (TS19, RNA in situ) PMID:33013468
- Evi5 (ecotropic viral integration site 5): (TS19, RT-PCR) PMID:33013468
- Fras1 (Fraser extracellular matrix complex subunit 1): (TS19, RT-PCR) PMID:36495293
- Frem1 (Fras1 related extracellular matrix protein 1): (TS19, RT-PCR) PMID:36495293
- Frem2 (Fras1 related extracellular matrix protein 2): (TS19, RT-PCR) PMID:36495293
- Lef1 (lymphoid enhancer binding factor 1): (TS19, RT-PCR) PMID:33013468
- Lrrfip2 (leucine rich repeat (in FLII) interacting protein 2): (TS19, RT-PCR) PMID:33013468
- Map2 (microtubule-associated protein 2): (TS19, RT-PCR) PMID:33013468
- Numa1 (nuclear mitotic apparatus protein 1): (TS19, RT-PCR) PMID:33013468
- Ocrl (OCRL, inositol polyphosphate-5-phosphatase): (TS19, RT-PCR) PMID:33013468
- Phactr4 (phosphatase and actin regulator 4): (TS19, RT-PCR) PMID:33013468
- Plod2 (procollagen lysine, 2-oxoglutarate 5-dioxygenase 2): (TS19, RT-PCR) PMID:33013468

Structure: maxillary process ectoderm
Identifier: EMAPA:38187
Parent terms: part of maxillary process; part of facial prominence ectoderm
